PMC7587013-GLIA-68-2613-s005.xlsx-ASCL1 Putative Targets-Overlapping Genes ChIP-seq 8791 ASCL1 Assoc Genes Vs TCGA RNA-seq 2136 Top 10 ASCL1-positively Correlated Genes ASCL1
Homo sapiens, Enrichr library Rummagene transcription factors

Study: PMC7587013
Set type: gene sets mined from supplementary tables of open-access papers
Resource: https://rummagene.com/

Genes (1085):
AAAS, AASDHPPT, AATF, ABAT, ABCA3, ABI2, ABLIM2, ACAP3, ACSL6, ACSS1, ADAM22, ADCK1, ADCY8, ADD1, ADD2, ADGRA1, ADGRB1, ADGRB3, ADGRG1, ADGRV1, ADHFE1, ADNP, AFDN, AFF3, AGAP2,
AGAP3, AKAP1, AKAP6, AKAP8L, AKIRIN2, AKNAD1, AKT3, ALG10, ALG10B, ALKBH2, ALKBH4, AMOTL2, AMZ1, ANAPC5, ANAPC7, ANKRD13B, ANKRD46, ANKRD6, ANO8, AP3M1, APBA1, APBA2, APBB2, APC2, APPBP2,
ARFGAP2, ARHGAP39, ARHGAP5, ARHGEF10L, ARHGEF7, ARID1A, ARL6IP6, ARL8A, ARPP21, ARVCF, ASCC1, ASCL1, ASF1A, ASPSCR1, ASRGL1, ASXL3, ATAD2, ATCAY, ATOH7, ATP13A5, ATP1A3, ATP2B2, ATP6V0A2, ATP6V0E2, AURKB,
AXIN2, B3GALT2, B3GAT1, B3GAT2, BAP1, BCAN, BCHE, BCL11B, BCL7A, BCOR, BCR, BEND7, BEST3, BIRC5, BLTP3A, BMP7, BPGM, BPTF, BRD7, BRINP3, BRIP1, BRMS1L, BRSK1, BRSK2, BRWD1,
BSN, BTBD17, BUB3, BUD13, C2CD3, CACNG1, CACNG4, CACNG7, CADM2, CADM4, CALCOCO1, CAMSAP1, CAND2, CASK, CASKIN2, CASP9, CBLL1, CBLL2, CBR4, CBS, CBX1, CBX4, CBX5, CBX8, CCAR2,
CCDC124, CCDC136, CCDC15, CCDC28B, CCDC62, CCND2, CCNE2, CCNF, CCT3, CCT7, CDC23, CDC25A, CDC25C, CDC34, CDC5L, CDC7, CDCA3, CDCA7, CDCA8, CDH1, CDH10, CDH20, CDH22, CDK4, CDK5R1,
CDKAL1, CDKN1B, CDYL, CECR2, CELF3, CELSR3, CEP170, CEP295, CEP72, CEP83, CEP97, CFAP20, CHD3, CHD6, CHD7, CHKA, CHRM1, CHRNA4, CILK1, CIT, CKAP2, CKAP2L, CKAP5, CLASP2, CLIP2,
CMTM5, CNOT6, CNP, CNTN1, CNTNAP5, COL20A1, COL9A1, CPLX2, CPSF6, CRB1, CRKL, CRMP1, CSE1L, CSMD1, CSMD3, CSNK1E, CSPG5, CTBP1, CTCF, CTNNA2, CTNND2, CTPS2, CTTNBP2, CTU2, CUEDC2,
CUL3, CWC27, CXXC4, DAB2IP, DBF4, DCAKD, DCLK2, DCLRE1A, DCT, DCX, DDAH2, DDIAS, DDX51, DDX6, DEK, DENND5B, DGCR2, DGKB, DGKI, DHTKD1, DHX30, DHX35, DIP2B, DIPK1B, DIPK1C,
DIRAS2, DISP3, DLL1, DLL3, DMAP1, DNAJC18, DNER, DNMT3B, DPF1, DPH1, DPP6, DPYSL4, DPYSL5, DRP2, DSCAM, DSCAML1, DSEL, DTD1, DTX1, DUS3L, DUSP26, DUSP28, DVL3, DYRK1B, E2F1,
E2F2, EBF4, EDNRB, EEF2KMT, EEFSEC, EEPD1, EFCAB7, EFNA2, EHMT1, EI24, EID2B, ELAC2, ELAPOR2, ELAVL1, ELAVL2, ELAVL3, ELAVL4, ELF2, ELFN2, ELMO1, ELMO2, ENHO, ENOPH1, ENTR1, EPB41L5,
EPC2, EPHA10, EPHB1, EPHB3, EPM2A, EPN2, ERAL1, ERBB3, ERBB4, ERI2, ESCO2, ETV1, EVI5L, EVL, EXO1, EXOC1, EXOSC2, EZH2, FAAP100, FADS1, FADS2, FAM110A, FAM110B, FAM168B, FAM193A,
FAM76B, FAM86B1, FAM86B2, FANCC, FANCD2, FBXL20, FBXO10, FBXO11, FBXO5, FBXW11, FBXW7, FBXW8, FCHSD2, FERMT1, FEZ1, FEZF2, FGF9, FGFBP3, FHL1, FHOD3, FLRT1, FMR1, FOXN2, FRMPD1, FRY,
FTO, FUBP3, FUT9, FXYD6, FXYD6P3, FYN, FZR1, G2E3, GAB1, GABRQ, GADD45G, GAL3ST3, GART, GATAD2B, GBX2, GCDH, GDAP1, GDPD1, GET4, GFER, GINS2, GIT1, GLCCI1, GLIS2, GLOD4,
GLRX5, GNAO1, GNAZ, GNG2, GOLM1, GPBP1, GPHN, GPKOW, GPM6A, GPR17, GPR173, GPR45, GPR61, GPRIN1, GPSM1, GPSM2, GPT2, GRHL1, GRIA2, GRIA4, GRID2, GRIK2, GRIK3, GRIK4, GSG1L,
GSK3B, GSX1, GTF3C5, GUCA1B, H1-10, HCN3, HDAC4, HDAC5, HES5, HES6, HES7, HIP1, HIP1R, HIPK2, HIRA, HMGB2, HMGCR, HMGN2, HMGN5, HNRNPA0, HNRNPA1, HNRNPA1L2, HNRNPA1L3, HNRNPA2B1, HNRNPA3,
HNRNPD, HNRNPH3, HNRNPL, HNRNPM, HNRNPR, HOXD3, HP1BP3, HPF1, HR, HRK, HSF2, IDH2, IFT140, IFT81, IGDCC3, IGSF11, IL17D, ILKAP, INA, INCENP, INHBC, INSM1, INTS9, ITPK1, JADE1,
JADE3, JAKMIP1, JAKMIP2, JMY, JPH3, KATNIP, KCNA2, KCNA6, KCNAB3, KCNB1, KCNC1, KCND2, KCNH2, KCNH7, KCNH8, KCNIP2, KCNIP3, KCNJ10, KCNJ11, KCNK2, KCTD16, KCTD5, KDM1A, KDM3B, KDM4B,
KHDRBS1, KHSRP, KIAA1549, KIF18A, KIF18B, KIF1A, KIF1B, KIF21A, KIF21B, KIF26A, KIF2A, KIF3A, KIF5C, KIFC1, KLF12, KLF15, KLHDC3, KLHL25, KLHL7, KMT5B, KMT5C, KNL1, KY, KYAT1, LAPTM4B,
LCORL, LGR5, LHFPL4, LHX1, LHX4, LIG3, LIN9, LINGO1, LINGO3, LLGL1, LMNB1, LMNB2, LMO1, LMTK3, LRATD2, LRFN2, LRFN4, LRP4, LRRC1, LRRC4, LRRC4B, LRRC8D, LRRN1, LRRN2, LRRTM1,
LRRTM4, LSAMP, LSM14B, LTO1, MACIR, MACROH2A1, MAF1, MAGEH1, MAGI1, MAGI2, MAMLD1, MAP2, MAPK10, MAPK8IP1, MAPK8IP3, MAPRE1, MAPT, MARCKS, MARCKSL1, MARK1, MASP1, MAST1, MATR3, MAZ, MBD3,
MBIP, MBTD1, MCCC1, MCF2L, MCM10, MCM7, MCPH1, MDC1, MEGF11, MEIS3, MEIS3P1, MEIS3P2, METTL9, MEX3A, MEX3B, MFF, MGAT5B, MICAL3, MIF4GD, MIS12, MKRN1, MKRN3, MKRN4P, MLLT6, MLYCD,
MMP15, MN1, MNX1, MPPED2, MRFAP1, MRFAP1L1, MRPS9, MSI1, MSL1, MTMR1, MTRFR, MTSS1, MTSS2, MXD4, MYBL1, MYCN, MYO10, MYO16, MYO7B, MYT1, NAA16, NAE1, NALF2, NAP1L4, NARS2,
NASP, NCALD, NCAM1, NCAPD2, NCAPD3, NCAPG2, NCAPH, NCBP1, NCKAP5, NDUFV1, NECAB2, NECTIN1, NEIL3, NEU4, NEURL1B, NEUROD4, NF1, NFIA, NFIB, NFIX, NFRKB, NGDN, NICN1, NKAIN1, NKAIN4,
NKD1, NKPD1, NKX2-2, NLGN2, NLGN3, NOG, NOL4, NOP56, NOTCH1, NOVA1, NOVA2, NOXO1, NPAS3, NPDC1, NPPA, NRARP, NRF1, NRSN1, NRXN1, NRXN2, NSD2, NSMCE4A, NSUN6, NTM, NTNG2,
NTRK3, NUBP2, NUDT1, NUF2, NUP35, NUP42, NUP93, NVL, NXPH1, NXPH3, ODC1, OLFM1, OLIG1, OLIG2, ONECUT2, OPHN1, ORMDL3, OSBPL2, P2RX7, PACC1, PAK3, PAK5, PALM, PARP1, PARP11,
PATZ1, PAX6, PBK, PBX1, PCCB, PCDH15, PCGF2, PCMTD2, PCSK2, PDE6D, PDE9A, PDSS1, PDZRN4, PEG3, PEMT, PEX5, PFAS, PFN2, PGBD1, PGBD2, PHACTR3, PHF12, PHF14, PHF21B, PHF6,
PHGDH, PHLPP1, PHYHIPL, PIAS4, PID1, PIGM, PIK3C2B, PIK3R1, PIMREG, PINX1, PJA1, PKIA, PKMYT1, PKN3, PKP4, PLA2G6, PLCXD2, PLEKHG3, PLIN5, POC1A, POGK, POLA2, POLD3, POLR3B, POLR3E,
POMT1, POU3F3, PPM1B, PPM1K, PPOX, PRCC, PRDM10, PRDM11, PRIM2, PRKD1, PRMT3, PRMT6, PRODH, PRPS1, PRPSAP1, PRPSAP2, PRSS27, PSAT1, PSD2, PSIP1, PSMD3, PSME3, PSME3IP1, PSPC1, PTBP2,
PTCH1, PTGES2, PTGR3, PTK2, PTOV1, PTPRD, PTPRF, PTPRS, PUF60, QKI, QSOX2, QTMAN, R3HCC1, RAB11B, RAB11FIP4, RAB33A, RAB3A, RAB3B, RAB3C, RAB6B, RAB9B, RACGAP1, RAD51AP1, RADIL, RALGPS1,
RALYL, RAP1GAP, RAP2A, RAPGEF4, RBBP6, RBM10, RBM17, RBM4, RBM4B, RBSN, RCC2, RCOR2, REEP1, RELN, REPIN1, REV3L, RFC3, RFC5, RFXAP, RGR, RGS12, RGS7, RGS7BP, RGS8, RGS9,
RHBDL3, RHOBTB3, RHOT1, RIC3, RIC8B, RIMKLB, RIMS1, RIMS3, RMI1, RND1, RNF112, RNF146, RNF208, RNF220, RNF38, RNFT2, RO60, ROBO2, ROBO3, RPRD1A, RPRM, RPUSD4, RSBN1L, RTKN, RTKN2,
RTN3, RUFY3, RUNDC3A, SAFB2, SALL3, SAMD1, SAMTOR, SART1, SART3, SATB1, SBK1, SCAI, SCAMP5, SCHIP1, SCLT1, SCLY, SCML2, SCRIB, SCRN3, SCRT2, SDC3, SEMA3D, SEMA5B, SENP2, SENP7,
SERP2, SEZ6, SEZ6L, SF3A2, SF3B2, SFPQ, SFT2D3, SGO1, SGO2, SGTA, SH3BP4, SH3YL1, SHANK2, SHISA7, SIAH1, SIM2, SIRT2, SIRT4, SLC16A9, SLC22A7, SLC24A3, SLC25A27, SLC25A44, SLC2A8, SLC8A3,
SLC9A6, SLIT1, SLITRK1, SLITRK2, SMAP1, SMARCA4, SMARCB1, SMARCD1, SMARCD3, SMC2, SMPD3, SNCAIP, SNRK, SNRNP35, SNX4, SOX1, SOX11, SOX12, SOX13, SOX2, SOX3, SOX4, SOX5, SOX6, SOX8,
SP2, SP4, SPAG9, SPC24, SPSB3, SPSB4, SPTAN1, SPTBN2, SRCIN1, SRGAP1, SRGAP3, SRPK2, SRPK3, SRR, SRRM4, SS18L1, SSBP3, ST6GAL2, ST7, ST8SIA3, STARD7, STAU2, STK25, STK32C, STMN1,
STOX2, STRADA, STRBP, SVOP, SYCE2, SYNE2, SYT11, TACC2, TADA1, TAF4, TAFA5, TAGLN3, TAOK3, TAPT1, TARDBP, TBC1D10B, TBC1D14, TBKBP1, TCF12, TCF3, TCF4, TCF7L1, TDRKH, TECTA, TFAP4,
THAP11, THAP2, THOP1, THRA, THTPA, TIA1, TIGD3, TJAP1, TLE3, TMCC1, TMCC2, TMEM108, TMEM169, TMEM170B, TMEM186, TMEM196, TMEM198, TMEM63C, TMEM74, TMEM79, TMEM94, TMEM97, TMPO, TMPRSS5, TMPRSS9,
TMUB2, TNK2, TNR, TNRC6C, TOM1L2, TOP2B, TOPBP1, TOX3, TP73, TPTEP2-CSNK1E, TRA2B, TRAFD1, TRAIP, TRAK1, TRAP1, TRAPPC9, TRIM24, TRIM27, TRIM33, TRIM37, TRIM67, TRMT5, TSC22D1, TSEN15, TSHR,
TSPAN12, TSPAN3, TSPAN7, TSPYL4, TSTD2, TTBK1, TTF1, TTLL2, TTYH1, TTYH2, TUBA1A, TUBB2B, TUBGCP3, UBE2D2, UBE2E3, UBE2I, UBE2O, UBE2QL1, UBTF, UBXN2B, UCK1, UCP3, UIMC1, UNC13A, UNC5A,
UNC80, UNK, UNKL, USP1, USP10, USP11, USP20, USP22, USP30, USP42, USP43, USP47, USP49, USP5, USP7, UST, VAX2, VEZF1, VIPR2, VPS26B, VPS37B, VPS4A, VPS72, VRK1, VSTM2B,
WASF1, WASF3, WDR18, WDR6, WDR62, WIPI2, WIZ, WSB2, WSCD1, XKR4, XRCC2, YPEL1, YWHAQ, ZBED5, ZBTB17, ZBTB3, ZBTB33, ZBTB35, ZBTB47, ZBTB5, ZBTB8B, ZC3H18, ZC4H2, ZDHHC22, ZEB1,
ZFP30, ZFP62, ZHX2, ZMIZ2, ZMYND11, ZNF2, ZNF205, ZNF213, ZNF219, ZNF235, ZNF286A, ZNF286B, ZNF326, ZNF367, ZNF423, ZNF454, ZNF486, ZNF506, ZNF513, ZNF569, ZNF608, ZNF629, ZNF664, ZNF679, ZNF696,
ZNF704, ZNF711, ZNF722, ZNF735, ZNF740, ZNF775, ZNF830, ZNF853, ZSWIM5, ZXDC
